GO term: phytochromobilin biosynthetic process
Species: Arabidopsis thaliana
Database: Gene Ontology annotations
Description: The chemical reactions and pathways resulting in the formation of phytochromobilin, which involves the oxidative cleavage of heme by a heme oxygenase(HO) to form biliverdin IX alpha.
Identifier: GO:0010024
Synonyms: phytochromobilin anabolism; phytochromobilin biosynthesis; phytochromobilin formation; phytochromobilin synthesis
Parent terms: is a tetrapyrrole biosynthetic process; is a dicarboxylic acid biosynthetic process
Aspect: biological process
Evidence codes: IDA direct assay; IEA electronic annotation; IMP mutant phenotype

Genes annotated directly (3):
- HO2 (heme oxygenase 2): acts upstream of or within, IMP PMID:11402195
- TED4 (Plant heme oxygenase (decyclizing) family protein): acts upstream of or within, IDA PMID:16428602
- HY2 (phytochromobilin:ferredoxin oxidoreductase, chloroplast / phytochromobilin synthase (HY2)): involved in, IEA
